CUDRAFLAVONE B
Homo sapiens, Harmonizome dataset DGIdb Drug Targets 2026

An extended flavonoid that consists of a pyranochromane skeleton that is 2H,6H-pyrano[3,2-g]chromen-6-one substituted by geminal methyl groups at position 2, a 2,4-dihydroxyphenyl group at position 8, a hydroxy group at position 5 and a prenyl group at position 7. Isolated from Morus alba and Morus species it exhibits anti-inflammatory activity. (Chemical Entities of Biological Interest Ontology, CHEBI_67850)

Link: https://dgidb.org/results?searchType=drug&searchTerms=CUDRAFLAVONE B
Set type: drug
Association: protein-drug associations by data aggregation and curation
Measurement: association by data aggregation

Genes (2):
RELA, ATXN2
